Organism: Homo sapiens
Source: Probes & Drugs

Targets (5):
- CHRM1 (cholinergic receptor muscarinic 1): agonist; cellular pActivity 6.09; drug target
- CHRM2 (cholinergic receptor muscarinic 2): cellular pActivity 6.07
- CHRM3 (cholinergic receptor muscarinic 3): partial agonist; cellular pActivity 5.57; drug target
- CHRM4 (cholinergic receptor muscarinic 4): cellular pActivity 6.07
- CHRM5 (cholinergic receptor muscarinic 5): cellular pActivity 6.38

Compound: TALSACLIDINE
